Cell type: myoepithelial cell of trachea gland, trachea
Species: Homo sapiens
Database: Human Reference Atlas ASCT+B tables
Located in: submucosal gland acinus
Organ: trachea

Gene markers (9):
- FXYD3 (FXYD domain containing ion transport regulator 3)
- CNN1 (calponin 1)
- MYH11 (myosin heavy chain 11)
- KRT14 (keratin 14)
- CDH1 (cadherin 1)
- EPCAM (epithelial cell adhesion molecule)
- ELF3 (E74 like ETS transcription factor 3)
- ACTA2 (actin alpha 2, smooth muscle)
- KRT5 (keratin 5)

Protein markers (4):
CDH1, KRT14, ACTA2, MYH11
